GO0006284 base excision repair
Homo sapiens, miEAA, miRWalk GO mature

microRNAs (103):
hsa-miR-223-3p hsa-miR-128-3p hsa-miR-30b-5p hsa-miR-34c-5p hsa-miR-30c-5p hsa-miR-935 hsa-miR-26a-5p hsa-miR-214-3p hsa-miR-339-5p hsa-let-7b-5p hsa-miR-149-5p hsa-let-7g hsa-miR-296-3p hsa-miR-181a-5p hsa-let-7c-5p hsa-miR-608 hsa-miR-615-3p hsa-miR-1-3p hsa-miR-454-3p hsa-miR-192-5p hsa-miR-671-5p hsa-miR-612 hsa-miR-222-3p hsa-miR-504-5p hsa-miR-199a-5p
hsa-miR-186-5p hsa-let-7a-5p hsa-miR-129-2-3p hsa-miR-30a-5p hsa-miR-15a-5p hsa-miR-181b-5p hsa-miR-760 hsa-miR-744-5p hsa-miR-103a-3p hsa-miR-17-5p hsa-miR-185-5p hsa-miR-1285-3p hsa-miR-335-5p hsa-miR-485-5p hsa-miR-605-5p hsa-miR-324-5p hsa-miR-766-3p hsa-miR-130b-5p hsa-miR-361-5p hsa-miR-30c-2-3p hsa-miR-26b-5p hsa-miR-215-5p hsa-miR-370-3p hsa-miR-93-5p hsa-miR-1303
hsa-miR-7-1-3p hsa-miR-1229-3p hsa-miR-98-5p hsa-miR-100-5p hsa-miR-331-3p hsa-miR-18a-5p hsa-miR-874-3p hsa-miR-877-5p hsa-miR-21-5p hsa-miR-27a-3p hsa-miR-1301-3p hsa-miR-92b-3p hsa-miR-34b-3p hsa-miR-1260b hsa-miR-25-3p hsa-miR-16-5p hsa-miR-34a-5p hsa-miR-124-3p hsa-let-7f-5p hsa-miR-183-5p hsa-miR-150-5p hsa-miR-28-5p hsa-miR-484 hsa-miR-125a-5p hsa-let-7d-5p
hsa-miR-18a-3p hsa-miR-877-3p hsa-miR-204-5p hsa-let-7b hsa-miR-30d-5p hsa-miR-320a-3p hsa-let-7e-5p hsa-miR-196a-5p hsa-miR-106b-5p hsa-miR-193b-3p hsa-miR-125b-5p hsa-miR-92a-3p hsa-miR-660-5p hsa-miR-221-3p hsa-let-7g-5p hsa-miR-380-5p hsa-let-7c hsa-miR-29c-3p hsa-miR-99a-5p hsa-miR-29a-3p hsa-miR-93-3p hsa-miR-10b-5p hsa-miR-1225-3p hsa-miR-375-3p hsa-miR-324-3p
hsa-miR-424-3p hsa-let-7e hsa-miR-24-3p
